Phenotype: parasegment 7
Species: Drosophila melanogaster
Database: FlyBase phenotype annotations (phenotypic class, or the anatomical structure affected)
Description: Embryonic metameric unit comprising the posterior compartment of abdominal segment 1 and the anterior compartment of abdominal segment 2.
Identifier: FBbt:00000145
Parent terms: is a parasegment

Genes whose perturbation gives this phenotype (3):
- ftz (fushi tarazu): ftz<Δ257-316.hs> PMID:14654217; ftz<Δ274-302.hs> PMID:8852847; ftz<3-413.hs> PMID:8852847; 2 more
- abd-A (abdominal A): abd-A<C26> PMID:2575516; abd-A<MX1> PMID:2575516; abd-A<M2> PMID:2575516; 6 more
- eIF4A (eukaryotic translation initiation factor 4A): eIF4A<162-8> PMID:8455559; eIF4A<162-5> PMID:8455559; eIF4A<162-18> PMID:8455559; 1 more
